# forebrain regionalization

Organism: Xenopus laevis
Source: Gene Ontology annotations
Aspect: biological process
Evidence codes: ISS sequence or structural similarity

The regionalization process resulting in the creation of areas within the forebrain that will direct the behavior of cell migration in differentiation as the forebrain develops.

Genes annotated directly (1):
- lhx1.L (LIM homeobox 1 L homeolog): acts upstream of or within, ISS

Further genes annotated to more specific terms (2):
edil3.L, wnt1.L

Identifier: GO:0021871
Parent terms: is a regionalization; part of forebrain development
Child terms with annotated genes: forebrain anterior/posterior pattern specification (2)
